PA2G4 (proliferation-associated 2G4)
Homo sapiens, ChEA3, ARCHS4 co-expression library

Content: the 300 genes whose expression follows the factor's most closely across public RNA-seq samples

Co-expressed genes (300):
SSRP1 RCC1 PAICS PHB1 DHFR HNRNPAB CCT3 DDX21 SERBP1 NOLC1 EIF5A CCT7 AK2 CCT5 RAN TRAP1 KPNB1 HSPD1 CDC25A FEN1 C1QBP RANBP1 CDC45 CDCA5 MCM3
AHCY NOC2L STIP1 ZWINT CCT6A MCM4 VARS1 CCT4 CHAF1A MCM7 MYBL2 CDC6 PPIA FKBP4 BTF3 PRMT1 HDGF EXO1 HNRNPF LRRC59 TPX2 PES1 NME1 RPS17 YBX1
CCNA2 ATAD3A IMPDH2 MRTO4 KIFC1 SNRPB RPS10 NPM1 TYMS NCAPD2 ALYREF RPL12 FANCI PARP1 NCAPG2 LMNB2 NME2 TUFM TTLL12 RPL8 PRPF19 KIF2C EIF3B INCENP NOP14
CAD MDH2 SNRPA NCAPH IPO4 RCC2 SAE1 PCNA RRM2 TCOF1 RSL1D1 GPATCH4 MRPL12 PKMYT1 CSE1L MCM5 PPM1G HMMR MTHFD1 PSME3 PDAP1 U2AF2 PYCR1 ATIC CCDC86
NPM3 SRM MDC1 TK1 LMNB1 RRP1B MYBBP1A WDR5 DKC1 MRPL37 EBNA1BP2 PRMT5 SYNCRIP SNRPD3 MCM6 CCT2 TRIM28 LSM4 MCM10 RPL27 RPL29 DDX54 JPT2 TARS1 CCT8
TRIP13 DAZAP1 TCP1 RUVBL2 POLD2 RACGAP1 TFDP1 GART ILF2 LARP1 EIF4G1 PDCD11 UBE2S RPL4 HSP90AB1 POLD1 FOXM1 TSR1 KARS1 STOML2 UBE2L3 RPL14 NUP205 SPAG5 EIF3C
DTL SRSF1 CDC20 HNRNPC CTPS1 NSUN2 NCAPG TUBA1B HNRNPD ARHGAP11A ERH SHMT2 ILF3 PLK1 CDCA8 BOP1 UBE2T PHF19 SF3B3 XRCC6 E2F1 DARS2 PHB2 SF3B4 PSMG1
EIF2S2 NACA SMC1A SAPCD2 NUDC SNRPC GINS2 ORC1 HNRNPM HMGA1 FARSA WDR77 RPSA HASPIN CDT1 DHX9 DCTPP1 RUVBL1 NOB1 ENO1 MRPS2 MRPS34 SMARCC1 TIMELESS CBX3
PKN3 RAD54L SKA3 SUPT16H HNRNPL BUB1B PRDX1 RPS5 ENTR1 RFC3 MAGEA3 IPO7 ATP5MF CENPN RPLP0 HSPA9 GCN1 ANP32A RUMY4 NUP188 XRCC5 ANP32B BANF1 SF3B2 RNASEH2A
TUBG1 VDAC1 KIF4A NONO TFAM SF3A3 RPL7A LRPPRC PRC1 MRPL3 RECQL4 EIF3I CKS1B CEP55 FUS HCFC1 HSPE1 PSMA4 RPS2 TICRR DSCC1 NCAPD3 RPL10A PRELID1 PRKDC
NAT10 DLAT BUB1 OLA1 HNRNPUL1 SMC4 MTHFD2 ATAD2 PPP1R14B UNG FTSJ3 RRS1 GTPBP4 SLC25A10 RPS23 CDCA4 FBL EIF5B CYCS EPRS1 NHP2 SLC1A5 PRPS1 DNAJC9 TMPO
HNRNPU TCF19 PSMD3 NDC1 SSB MTHFD1L GMNN LYAR PGAM1 ETF1 TUBB UQCRH EIF3A DEK MAD2L1 AURKB APEX1 SNRPF NAA10 XPO5 PTMA THOP1 IPO5 LAS1L RPS2P5
